Organism: Mus musculus
Source: Gene Ontology annotations
Aspect: biological process
Evidence codes: IMP mutant phenotype

Genes annotated directly (2):
- Irf8 (interferon regulatory factor 8): involved in, IMP PMID:12538667
- Slamf9 (SLAM family member 9): acts upstream of or within, IMP (occurs in lymph node) PMID:31346085

GO term: plasmacytoid dendritic cell differentiation
The process in which a relatively unspecialized hemopoietic precursor cell acquires the specialized features of a plasmacytoid dendritic cell.
Identifier: GO:0002273
Parent terms: is a plasmacytoid dendritic cell activation; is a dendritic cell differentiation
